Stromme syndrome
Rattus norvegicus, Rat Genome Database disease ontology annotations

A primary ciliary dyskinesia that is characterized by autosomal recessive inheritance and ciliopathy with some type of intestinal atresia, variable ocular abnormalities, microcephaly, and has material basis in compound heterozygous mutation in the CENPF gene on chromosome 1q41.

Identifier: DOID:0110595
Synonyms: apple peel syndrome with microcephaly and ocular anomalies; CENPF-RELATED CONDITION; CENPF-RELATED DISORDERS; CILD31; jejunal atresia with microcephaly and ocular anomalies; lethal fetal brain malformation-duodenal atresia-bilateral renal hypoplasia syndrome
Parent terms: is a intestinal atresia; is a microcephaly; is a syndrome; is a Eye Abnormalities; is a primary ciliary dyskinesia
Evidence codes: ISO sequence orthology

Genes annotated directly (1):
- Cenpf (centromere protein F): ISO from CTD; ISO from OMIM; ISO from ClinVar PMID:25564561
